abnormality of aromatic amino acid family metabolism
Homo sapiens, Harmonizome dataset HPO Gene-Disease Associations

An abnormality of a aromatic amino acid family metabolic process. (Human Phenotype Ontology, HP_0004338)

Link: http://compbio.charite.de/hpoweb/showterm?id=HP:0004338
Set type: phenotype
Association: gene-phenotype associations by mapping disease genes to disease phenotypes
Measurement: association by data aggregation

Genes (10):
- FAH (fumarylacetoacetate hydrolase)
- FTCD (formimidoyltransferase cyclodeaminase)
- GCH1 (GTP cyclohydrolase 1)
- HPD (4-hydroxyphenylpyruvate dioxygenase)
- PAH (phenylalanine hydroxylase)
- PCBD1 (pterin-4 alpha-carbinolamine dehydratase 1)
- PTS (6-pyruvoyltetrahydropterin synthase)
- QDPR (quinoid dihydropteridine reductase)
- SPR (sepiapterin reductase)
- TAT (tyrosine aminotransferase)
